Organism: Homo sapiens
Source: ChEA3 tissue library, other lower GI
Content: genes co-expressed with the factor in samples of this tissue

Co-expressed genes (300):
ARFGEF1, USP24, DOP1A, NCKAP1, UBR3, RAPGEF2, RELCH, DMXL1, SPG11, MED13, STAG1, FBXO38, MKLN1, ATG2B, PPP6R3, ARHGEF12, UBR2, TRAPPC11, PDS5A, DYRK1A, RALGAPA1, PRR14L, DENND4C, RASA1, HEATR5B,
DNAJC13, UBE4A, SMCHD1, DICER1, ZC3H11A, RICTOR, BRWD3, SNX13, ATE1, WAPL, ARHGAP5, ARFGEF2, ARHGAP12, MAP2K4, TPP2, RAB3GAP2, UBR5, MED13L, TRAPPC8, PCF11, LATS1, RPS6KC1, ICE1, BIVM-ERCC5, CDK13,
SMAD4, HECTD1, RGPD6, ITPRID2, BLTP1, ATP11B, RANBP2, UBR1, EPG5, ERBIN, NHLRC2, MON2, ZZZ3, SOS2, MARCHF6, BRWD1, KIDINS220, RC3H2, ECPAS, ALS2, BRAF, KDM3A, SP1, TRIM2, FBXL4,
SLC35F5, RMND5A, NR2C2, DENND11, TRIP12, TRPM7, LRBA, BICRAL, ZNF12, ATXN7, ZNF207, WASHC4, SCAF8, CLCN3, NCBP1, CAPN7, OTULIN, MED23, PANK3, CLASP2, COG3, ERCC6, AQR, CRYBG3, WDR11,
UBE3A, AGFG1, KDM6A, SP3, ZNF776, WWP1, SEC24B, CLTC, CNOT6L, HIPK1, RBM12, TBC1D9, CAND1, ARID2, REPS1, SOS1, SPAG9, CUL3, TENT2, PJA2, ZFP62, MARCHF7, CHD1, AP1G1, ZMYM2,
PIK3C2A, KIAA0232, ATAD2B, STAG2, PPP4R3A, ACAP2, PUM2, VCPIP1, USP38, FEM1B, SCYL2, DIP2B, SETD2, ZBED6, ATP7A, UHRF2, ZBTB44, BTBD1, ZNF644, VPS54, EPC2, AVL9, OGT, RLIM, SETX,
ITCH, RAB11FIP1P1, PPM1A, LTN1, STRN, AFF4, ZC3H12C, IBTK, CDK17, SNX14, PHC3, RNF169, PIK3C3, WDFY3, ZNF518B, BMPR1A, DENND4A, TBL1XR1, PTBP3, ASH1L, RB1CC1, OPA1, XPO4, PGM3, CEP192,
KLHL15, RC3H1, ZFX, GNA13, RLF, MAP4K3, ZFYVE9, NUP160, NUP133, FAN1, ZNF638, USP34, KIF5B, MTUS1, RABEP1, FBXO34, HBP1, MRTFB, RAPGEF6, ATF7IP, FOXJ3, NNT, CCDC6, PPIP5K2, FAM135A,
BLTP3B, PIK3R4, DIS3, LIN7C, AKAP11, LRP6, CCDC50, NPEPPS, CPD, FHIP2A, ARHGEF9, SF3B1, AGO4, CSDE1, RP11-536C10.3, ZBTB5, OCLN, RYK, PCNX1, TRAF6, RHOT1, ARL5A, MAPK14, RALGAPB, LNPEP,
TNKS, ZNF45, SMG1, NF1, IREB2, PHKB, ROCK2, NRAS, CLOCK, PDE8A, PIK3CA, APAF1, TET2, COPB1, TOPBP1, FBXL3, ZNF782, ZBTB34, TASOR, ADNP, LEMD3, KBTBD2, MALT1, ZDHHC21, GPBP1L1,
SPAST, USP33, WDR48, TNKS2, DHX15, LIN54, FBXO30, KDM7A, FNIP1, VPS8, MFN1, WAC, TRIP11, NUP98, RARS2, CTNNB1, KLHL24, ANKIB1, RBM27, SESN1, IQGAP1, ABCB10, USP9X, ATF2, ZNF780A,
AFDN, MLLT10, EPS15, MORC3, MAP3K7, EDEM3, MED14, RBM12B, NIPBL, TOGARAM1, CEP120, LRPPRC, OSBPL9, UBA6, EXOC2, TMEM168, MEX3C, ZNF75D, MBTD1, TRIM33, WDFY1, PTAR1, PHF3, SNX25, ELP1

Transcription factor: NCOA2 (nuclear receptor coactivator 2)
